Compound: PMID29671355-Compound-23
Species: Homo sapiens
Database: DGIdb

Targets (7):
- HDAC5 (histone deacetylase 5): TTD
- HDAC11 (histone deacetylase 11): TTD
- HDAC6 (histone deacetylase 6): TTD
- HDAC4 (histone deacetylase 4): TTD
- HDAC1 (histone deacetylase 1): TTD
- HDAC2 (histone deacetylase 2): TTD
- HDAC8 (histone deacetylase 8): TTD
